Organism: Homo sapiens
Source: Harmonizome dataset TISSUES Text-mining Tissue Protein Expression Evidence Scores
Set type: tissue
Association: protein-tissue associations from automated text-mining of biomedical literature
Measurement: association by text-mining

Genes (528):
PDZD11, CFAP45, CD79A, HTRA3, PDLIM7, BPIFA1, MAEA, PIGR, OSCP1, CDKN2A, CENPH, SMUG1, PLS1, RASSF1, BRD7, CKAP2, MMP8, TP53, SUMF2, E2F6, PNMA6A, NICN1, BMI1, PLAAT3, CCP110,
CD6, RARRES1, BPIFB1, CLPP, NCAM1, NUTM1, BRD3, HEMK1, KRT13, LCA5, ANKRD11, EIF3I, MARCO, VWA5A, RPL37A, CRISPLD2, CACNA2D3, RFC5, KRT7, CD5, RFC3, PLEKHG6, RFC4, CCND1, COPA,
PDZD4, KRT20, TSFM, GLYR1, CD4, ZMYND10, UBE2C, TLR4, KRT5, RPS26, CLMN, ID1, TRMT1, RPL27, DHFR, RPS27, SLC71A1, UBAP1, CYP4B1, CYB5R2, CYP4F12, CHFR, CR2, AQP5, DAAM2,
YRDC, NBPF1, NPW, RFC1, DEFB1, TMEM54, LGALS7, ENO2, PLAAT1, RAD23A, LTF, ATE1, IRF8, CETN1, DYNC1LI1, TRIP6, CLPX, INPP4B, SSNA1, TARS1, BRD4, FSCN3, TOB2, LTBR, FSCN2,
NBL1, DLEC1, CDH1, MIR184, SATB1, EPCAM, DBF4, NANS, SLC5A7, PRAMEF20, DROSHA, CCNA1, CD68, HRAS, FUT4, ELANE, IL17A, NT5M, RRAD, RASSF2, TEN1, TLR2, IFI44, BCL2L12, PITPNM1,
CEACAM1, DAP, SCYL1, YBX2, MACC1, ID2, PIGA, EWSR1, STMN1, MMP23B, MYOG, RFC2, PTPRC, TOR1A, CXCL14, CKS2, AQP3, CYP2F1, MIR26B, CLCN3, EZR, BRD2, PYM1, TUBE1, TIA1,
RAD23B, MIB1, BCOR, RCAN2, SFTPA2, TLR1, NPTXR, RPL32, IMMT, CXCL8, MRC2, SFN, POLD1, SEMA3B, PTTG1, ATF5, EML1, ZBTB7A, BCL2, JUN, MDM2, BPI, DYNLRB1, PLAAT4, MKNK1,
FSCN1, ZNF423, MYC, TNFAIP2, PSMA2, SIAE, PEBP1, TRAF4, KRT10, DDIT3, CETN2, ILF3, DPT, CYP2E1, CADM1, MIRLET7C, SPAG11B, NRN1, NAAA, BST1, SCRT1, MGP, NTM, NT5C, CENPF,
SEPTIN2, PISD, ITGB4, AP1AR, ADAMTS2, RGS1, FEZF2, NDUFS2, GSAP, CYP51A1, PTK6, CHGA, DHRS2, FGB, TGFBR2, BCAT1, ERCC1, CTNNB1, RALA, CCL23, KRT18, RAN, LAMB3, IL27RA, FLOT2,
SIRPA, CDK4, STAT3, SLPI, RNF34, ADSL, VEGFA, SIAH1, CCNE2, PLG, MIF, SGO1, CASD1, BLVRB, DEFB103B, TES, HDGF, TSPY1, ALK, TCEA1, CTSD, NOTCH1, BAX, KRT8, LAMC2,
SFTPA1, HNRNPH3, DYNLL1, CD27, BMX, MEGF6, TGFB1, MIR31, CD81, WNT5A, FZD7, PIDD1, AQP4, SRSF1, EGFR, CASP3, TERT, DICER1, CDK10, MMP9, TMED7, CASP9, BCL2L1, ZEB2, RPS27L,
SOX11, LATS2, CMC2, ANXA5, PHB1, HNRNPK, EMP1, ZSCAN22, MAPK11, ASB1, MAN2C1, NGRN, UPRT, TMEM8B, MARK3, SOX2, ZFAND5, RHAG, CASP8, CCNG1, RALY, EIF4B, AKT1, HDAC6, CCNB1,
BIRC5, RPL21, PTEN, COPS5, ULBP3, AIFM1, HSPB1, MMP2, CHEK1, HPSE, PIGF, EIF4EBP1, CDC42, ULBP2, AP3D1, GPR160, MAPK8, NME1, ABCC2, MMP19, ULBP1, STAT2, SKIL, RPS6KB1, KLRK1,
CDC25C, HSP90AA1, TKTL2, FGD4, SNRPA1, TNFAIP1, RPS5, RASSF6, BTG1, DAPK1, CRIP2, CDK6, SKP2, SEC62, LGALS9, TMBIM6, INCA1, MICB, CSH1, RFX2, TEX101, CSH2, TSPO, PDCD4, STUB1,
ASNS, NFE2, EZH2, TEP1, ZRANB2, KRT4, SESN2, DAND5, COL18A1, EIF4G1, HIF1AN, CEP104, MANEA, TFAP2A, STC1, RNF4, MTOR, CRIP1, UBE2A, ING2, TKTL1, KLRG1, ERP29, RIGI, KRT6A,
ZNF266, ZHX2, CXCR2, ING3, ING4, ADAMTS9, USP7, ETS1, PML, RCN1, LRIG1, PIM3, MAPRE1, DIABLO, TRAF1, PCSK9, MT1E, RAB36, CD44, SUCLG2, MT1A, AP5M1, RPL22, MAD2L2, CDKN2D,
RRM2B, PSG5, NANOG, F10, FLNA, ITGA2, MIR21, ATM, MIR10B, KHDRBS1, NFKBIA, AFP, KIR3DL1, HPD, CTNNA1, CXCR4, USP9X, AGR2, SDHAF2, ME1, TXNDC9, MGAT5, TP73, EFEMP1, KIR2DL3,
AIM2, FBLN5, SULT2B1, PDPK1, PINX1, ASXL1, OR10A4, ANGPT2, TAF8, TFPI2, TOP1, IRF3, TRADD, MYB, KIR2DL1, SEMA3F, E2F3, TNFRSF6B, NRF1, FOXC1, DNTT, SPP1, AGTR1, RAD50, SARS1,
SP1, NPAT, KIR3DL2, MMP1, CHEK2, PARP1, CAPNS1, UBR5, KLF5, FBXO17, IGF1R, CDH13, TNFSF10, CASP2, HSF4, RAB8A, IGHV3-9, LIMK1, FDFT1, MRE11, MAP4, S100A9, HIF1A, NKX2-5, BCL3,
ITGB8, WIF1, ITGB6, MCM2, PCNA, VEGFC, UBC, NRAS, CD151, YBX1, CLEC4C, GZMB, COL17A1, KRT1, COLQ, RPS27A, NFKBIB, TIAM1, FASLG, TRAF3, CDKN1A, MIR146A, HSP90B1, GSTP1, ITGB7,
SPAG9, TMPO, EIF5A2, MTDH, FOXO4, SRGN, MMP14, WDFY2, RPTOR, LTO1, UBB, CTCF, PDGFA, TRPM7, XIAP, TERF1, PRKAR1A, MIR17, CCR4, ELP1, ABCC1, IFNAR2, TWIST1, FOSL1, ANXA1,
CCL5, PLIN2, PRKDC

Gene list: nasopharynx
The upper part of the throat behind the nose. An opening on each side of the nasopharynx leads into the ear. (BRENDA Tissue and Enzyme Source Ontology, BTO_0000662)
